HNF1A
Homo sapiens, Harmonizome dataset JASPAR Predicted Human Transcription Factor Targets 2025

HNF1 homeobox A. The protein encoded by this gene is a transcription factor required for the expression of several liver-specific genes. The encoded protein functions as a homodimer and binds to the inverted palindrome 5'-GTTAATNATTAAC-3'. Defects in this gene are a cause of maturity onset diabetes of the young type 3 (MODY3) and also can result in the appearance of hepatic adenomas. Alternative splicing results in multiple transcript variants encoding different isoforms. [provided by RefSeq, Apr 2015] (NCBI Entrez Gene Database, 6927)

Link: https://ncbi.nlm.nih.gov/gene/6927
Set type: transcription factor
Association: target gene-transcription factor associations predicted using known transcription factor binding site motifs
Measurement: association by computational motif search

Genes (2499):
H4C15, AKAP17A, TMEM225B, H3C7, COPS2, GPR22, MTO1, CGAS, SLC18A1, PNKD, API5, CD160, CARD6, PP2D1, CCDC172, SLC25A46, OR8H2, ODAM, CACNG8, GALNTL5, TLCD3B, TTC1, DEFB112, FUNDC2, LIPI,
DSCAM, DDI2, TMPRSS15, KLHL41, GPR65, GSTA5, SDHAF1, ERICH2, RB1CC1, PCDHA8, PCDHGA9, HTR3E, UGT2B10, TMPRSS11F, DHRS9, HAO1, OR5D18, HEBP2, DRC2, TRIM15, GYPE, COQ10A, CLDN10, GMNC, RNASE9,
KLB, PPP1R15A, AKR1C1, FRRS1, SLCO1B1, CRLF2, RNLS, OR6Y1, TRIP4, PCLAF, GLB1L3, UGT2B28, TENT2, ABCA10, TRPA1, STRADB, KAT14, PGBD1, GRID2, OR2L8, PLA2G4A, CLRN1, OR4K14, NMS, OR2L2,
SPMIP10, SKAP2, HTR1F, MLST8, MCTS1, THEMIS, SPTA1, ST3GAL4, KRTAP20-2, TAS2R10, ULBP2, IL36RN, CR2, EIF4EBP2, OR5AS1, CXXC4, IMPG1, CCDC54, CYLC1, TMLHE, FABP9, GOLGA8T, GOLGA8H, GALNTL6, XPOT,
MDFIC2, OR52J3, LCA5, BCHE, KLRC4-KLRK1, SCN3A, TNFAIP6, SLC5A12, CPB2, HSFY2, VAPB, CLEC17A, MRPL47, COL28A1, COMMD3-BMI1, SLC22A10, LPL, KDM4F, OR2G3, TFEC, MSR1, GJA8, KCTD3, FPGT-TNNI3K, TERF2,
IFNA7, KIF3B, PFAS, ATP5MGL, ANXA13, MBNL2, BMP4, CPNE2, DUS2, LRRC31, VPS72, CSGALNACT2, ACMSD, GABRA1, OR4C15, OR4N5, CUBN, ANGPTL3, CCDC152, NBPF19, DRICH1, RGS21, OR5AR1, RRAGB, CDC73,
NAALAD2, LY6G6F, MRPL37, OR14C36, CLEC2D, RXFP2, EIF2S3B, F13B, OR4K5, PDK4, NOX3, SPINT4, ZC3HAV1, ASB17, RPGRIP1, CPHXL2, IL17F, ANO3, FAM240B, TMEM178A, ZNF554, GOLGA8N, KRTAP3-2, MIURF, CYP4X1,
FGF12, HEPH, ZNF596, LYZL1, SELENOI, DOT1L, H2BC4, AGTR2, OR6C68, SLC34A2, PTRH2, GARIN1B, SLC22A5, AFM, DTX2, NDUFB5, GALNT1, SYVN1, SPINK1, CFI, OR51A7, AMPD1, CFHR4, DMTF1, ARHGEF33,
OR6C2, ZRANB1, PRR20E, OR4L1, UGT2A3, LRRC70, EYA4, RGS1, PLN, CAVIN4, EPYC, CXCL10, TRIM51, BCO2, ZBBX, BRIX1, LYRM9, BCKDK, COPS5, OR4Q2, DEFB113, RRH, FMO4, POLR1B, OR10G8,
COBLL1, MMRN1, KLHL15, OR2K2, ADH7, TOX4, OR4F15, IFNA16, OR5H1, CRB1, ANGPTL1, CDK8, FNDC7, NECAP1, SPATA18, TM4SF5, GLYAT, ZNF879, IFNA14, LRRN3, ATG4C, SGF29, MUC4, ACER3, BMX,
FGB, SLF1, CLDN23, MED21, PKD1L2, OR4P4, SLC26A7, SPATS2L, LRRC37A3, LONP2, VN1R5, OR8J3, RAB33B, NLRP4, GOLGA8J, RFC3, C8A, BUB1B-PAK6, CST8, CFHR3, FAR1, MNAT1, P2RY12, GIMAP2, PDHA2,
YIPF4, SMARCAD1, GNAO1, ASB14, ZNF880, FER, ZNF93, GNAT3, PCDHGA10, OR8U1, ZNF66, ADH1A, STXBP3, ICE1, MMP12, ZNF136, OR4C6, DNM3, LGSN, SOSTDC1, NAT8, MAPRE2, ABCB1, GLMN, EXOSC3,
CTLA4, ARHGEF9, KRTAP21-3, LRRC19, OR51L1, RYR1, TSPAN19, LRRIQ1, TPH2, RGL4, LMOD3, SPX, HFE, OR5P3, VCX, SOCS4, LIPF, SLC13A1, KCNK2, H2AC11, ATP6V1G3, OR10A4, UGT2B4, IL20RB, KANSL1,
TMC5, OR4K17, LECT2, SPATA9, ZNF18, KYNU, COMMD3, CYLC2, PCDHA6, OPN3, TRIM43B, EYS, IFNA1, FYCO1, ASPN, OR2T10, IL9, TAFA2, IDO2, NNT, TRAK2, PIK3C2G, GJA9, RBMXL2, ICOS,
NUBP2, UQCC1, EBLN2, OR2L3, OR5L2, CRYGS, CDH19, MED17, SNX24, OR56B4, MYRFL, SNRNP70, IZUMO2, NAPG, TEK, MEP1A, OSTN, PNLIPRP3, B3GNT6, DMRTA1, MPZ, OR6C3, TTC36, SRSF8, BMPER,
ASB11, ZNF345, SPDYA, CLCN3, ERCC1, MUC15, SLC16A9, FABP4, UBE2E3, MICAL2, SMIM20, DYRK1A, IGFL4, TMEM156, IFNA10, PCDHA4, GABRA2, GABRR2, TRMT11, OOSP4A, SLC9A4, PCDHGA7, ARTN, IFNA17, CTAGE8,
SMYD1, OR2AK2, OR4D9, OR8G1, ARHGAP33, OR9K2, IBSP, ADCK1, OPN1MW3, ANXA9, ACSM2A, CLDN6, PORCN, TULP2, IFNG, FETUB, GIMD1, FSTL5, RAB9B, MEF2C, B3GALT5, TMEM98, ECSIT, EIF3C, TM6SF1,
ZNF670, MLPH, CCT2, FCRLB, PPFIBP1, PGLYRP2, MYO1H, ARL4D, CHIC1, CCDC80, PEX11G, NIP7, KLRF1, TMIGD3, OR8I2, SLC25A38, GSTO1, HLA-DOA, HTATIP2, OR2G6, USP20, TECRL, RIPOR1, CXCR1, MMP27,
AWAT1, DUT, SIKE1, OR8H3, IQCJ, NPFFR2, KCNJ2, FITM1, DNPEP, EFCAB13, ZBTB33, CD200R1, ZNF208, KNL1, RUNX1, KRR1, TRIM64, APOOL, ZEB1, TIPARP, MRPL54, ZNF331, GNG5, LRTM3, LRRN4CL,
UGT2A1, ZNF90, SERPINB10, PCDHGA11, KRT77, CCDC82, JRKL, GDA, NDUFAF5, OR4C11, FMC1-LUC7L2, LAIR2, MSH5, SSBP1, ST18, TMPRSS11E, OR2T6, KRTAP20-4, METTL17, PCDHGA5, LPA, SLC38A1, PMPCB, OR4Q3, SMUG1,
RUNX2, PPIG, OR5T3, USP25, OR1B1, AFTPH, CSN1S1, BRIP1, GOLGA6C, EXO5, TRAT1, TAS2R9, MIER3, STARD3NL, ASDURF, ARMCX5-GPRASP2, CD83, SLCO1B3, NUBPL, LIPH, CPA5, NDUFV2, CHD3, OR4K1, MMP10,
MNDA, OR4M2B, COQ7, VDAC3, OR4K2, RPA4, RGMB, PCDHA12, GALNT5, AK5, LMOD2, OR10Z1, LMO3, MYH10, CLDN14, FAM13B, ZNF608, TYRO3, BTBD3, SLC44A2, SMIM17, TMPRSS11A, DDX60L, ASIC5, OR5A2,
ABCA6, ST6GALNAC5, VSIG1, RECK, LARP7, OR2T5, OR11H1, OR11H12, SPART, KCNA10, CCDC7, SMIM18, PRCP, TM4SF4, DCN, OR6C6, PFDN4, DYTN, MYH1, OR2H2, SELE, PLAAT1, REG1A, RCOR3, IST1,
MPP7, MAGED1, IGSF6, NBDY, MFN1, PRR23D2, KLHL4, OR8H1, GPD2, SH3GLB1, SELENOP, TEX47, DNAAF19, KERA, CHD9NB, NUP205, UTP20, WFDC10A, PRDM9, CD200R1L, UBAP1L, HYAL4, ABCA9, CENPW, CFAP299,
TAF1D, COLEC10, PABPC5, SEC23B, SULT1C4, PTPN22, ZSWIM2, ZNF536, GAPT, NDUFS4, RNF138, GHRHR, ANTXR2, SLC2A2, OR4D10, HEATR4, RPL23A, RAB34, OR5T1, OR52D1, KCTD20, HNRNPA1L2, AMY2B, PCDHA5, NPIPB8,
HMBS, ACSM3, TEX101, OR6F1, CRNKL1, TRPM8, POSTN, ZNF765, SPMIP7, PCDHB5, DACT1, KIF14, IFNA13, KLHL7, PIK3CG, STX11, FIBIN, TMEM86A, LURAP1L, PDE12, FAM240A, NPL, VWC2L, ADHFE1, STON1,
PRAMEF26, AKR1C4, ZNF484, IFNA21, PACRGL, GRIA1, DCBLD1, HPGDS, CLEC4E, CALM1, IFNA8, ETFRF1, DNAI7, OTOGL, FMO1, P2RY10, KLF7, NUGGC, DYNC2LI1, HBB, PSG8, OR6C76, MMP26, ESD, GOLGA8S,
GOLGA8F, MROH9, OR5I1, RSPH4A, MBD3L4, TARP, CFAP36, OR2T3, KRTAP19-4, TMPRSS11B, VWA2, ZIM3, RNF7, IGSF23, ALMS1, NRBF2, DEFB134, AK4, TRIM55, PPIAL4E, RBAK-RBAKDN, MRTO4, EMC1, ARPP21, PCDHB7,
IFNA4, ACKR4, SLC22A9, MYOZ2, YY2, PITRM1, CYP7A1, OTOG, PCDHA3, KRTAP27-1, CHRM5, TRIB3, STAT4, DUXB, SKA1, ANXA10, TMED6, RSL24D1, SPRYD4, OR14J1, SMIM30, MGP, FGA, OR7D4, NPIPA5,
SUMO4, NLRP11, ANO5, COX7A2, SMAD1, CTRC, PCDHB15, ARMH3, OR13C9, PRKG2, FCRL4, OR4A47, USP53, SAMD9L, LRRC69, GYPB, GLTPD2, ZNF114, OVCH2, FLRT3, MSS51, DPPA2, OR4B1, LRRC39, NR5A2,
MGAT4A, ALOX15B, OR4S2, ZNF500, DEFB109B, GTPBP1, OTUB2, POLDIP3, USP43, MIX23, KRT28, ZNF433, GSTM1, GSTM5, TDP1, LRRC28, RAG2, DNAL1, RAB4A, CYP4A22, CLRN3, VTA1, OR4D6, BCO1, ZNF99,
OR5H6, OSBPL1A, FABP2, KLHL6, TAAR9, GLRA2, KRTAP9-4, OR10G9, EBAG9, FOXC2, OR2L13, SPTSSA, ZSCAN9, ALG13, CHMP7, TMPRSS11D, OR52H1, ZNF729, SEC24A, ANKRD42-DT, VCX3B, LYPLAL1, ARG2, TAX1BP1, OR11H7,
ZBTB38, ZFAND2B, VPS45, GOLGA6D, GOLGA6B, APOH, PBOV1, POLR2D, PCDHB16, PM20D2, PEX5, CAV2, OR8J2, CSRNP3, C1QTNF1, TRAPPC3L, GNL2, CPLX4, CD226, MOGAT1, LYG2, LOC100996750, ADRA1B, KLRC1, RNF19A,
HAUS6, MAGED2, GLYATL3, NFKBIZ, KRT24, PCSK1, SLC19A1, REP15, ATG4D, KLRC4, TTK, RTL9, FRS2, OR2F1, LSM6, TM4SF20, TNIP3, ITGB1, BCS1L, TNKS, TBC1D22B, SLMAP, SLC1A3, DNASE2B, SSU72L6,
INO80B, GANC, GLIPR1L1, OR10H2, CYB5R4, GRM3, COX16, SYNJ2BP-COX16, SRFBP1, STRIT1, OR52N4, FKBP7, MMAA, STEAP2, IL22RA2, RPGRIP1L, DTNA, FBXW10, TMPRSS7, ANAPC16, EXOC4, WFDC11, CDK1, MUC19, RD3L,
ADD3, PCDHA10, MGME1, DKK2, KRTAP4-5, TATDN3, ADH1B, TERB2, HNRNPA3, MRPS30, SCHIP1, HECTD2, KDM1A, TEX46, SLC25A26, SLC38A11, OR56B1, HNRNPH2, RPAIN, OR2B6, ARL14EP, SDHA, CCDC127, TCEANC, OR2L5,
GYG1, LIPK, IL5, CEP290, SIPA1L1, CCDC81, LEMD3, SWT1, ANKRD30B, SOX4, ARRDC3, RNF11, ATXN7L3B, FUZ, ATP6AP2, NR2F1, PEX7, FGFBP2, KRTAP25-1, KCNMB3, CDC42SE2, MACROH2A2, OR5W2, PLCD4, KRTAP9-8,
FUBP3, LINC02893, CHD1L, PPM1G, PHOX2B, FGF7, ZNF138, CCDC70, SCG5, RPL34, TAAR8, RIN2, SLC16A7, ARHGDIB, CFH, SLC25A33, EPC2, IL33R, IL18R1, ECM2, CYB5R2, GTF3C6, CLDN12, MMP7, EPHA3,
SLC6A2, ZNF546, HMSD, CTAGE15, MON1B, CREB5, PCDHA1, S1PR1, OOSP1, CXCL9, ZNF691, PCCB, PDE8B, SNTG1, GYS2, GNRHR, BPNT1, SDC2, OR10AG1, ANKS4B, SERPINB8, RNF114, SCG2, OR5AK2, NCOR1,
OR5K2, OXSM, TMEM236, MMP1, KRTAP22-2, LMO7, SNRNP48, GALNT3, PXT1, CCDC181, CEP85L, UBASH3A, PTX3, MARCHF2, ZACN, CNTNAP2, MRPL50, CCDC184, RASGRP3, SLC6A7, PHOSPHO2, KLHL23, CFAP210, CFAP45, MRPS27,
CD274, OR3A1, GLRX, CA3, ITGB5, CNEP1R1, CCN5, OR52K1, CSDE1, GPRC6A, PGAP1, GABRG1, DLC1, OR1S1, LRRC2, NOBOX, KLRC2, RSPH14, CASS4, PITX2, HIVEP2, CMTM8, GMNN, NIPSNAP3A, SRD5A3,
TSLIG3B, ATMIN, KRTAP12-3, OR2T2, DAOA, TENT4B, FSHB, SPATA16, ZSCAN23, ZFP1, CA13, SSU72L5, PDHX, PPP1R42, ITLN1, TRIM77, CNKSR2, PRR27, OR5D14, TOGARAM2, OR2T33, NGLY1, DYNC1I2, MINDY4B, GEMIN2,
APOL3, FOXG1, MBTPS2, ATG10, AKAP14, SAMSN1, ANKFN1, TRIM43, PALS2, TRPC6, EIF2AK1, OR6C75, TBC1D8, CNOT11, PKD2L2, PALLD, MTERF3, CZIB, SNUPN, OR4D1, DSG4, TNPO1, CHGA, PLEKHG7, MYLK4,
MAP3K4, POLR3B, HSD17B13, GKN2, SHROOM3, TMEM174, TCN1, GALNT8, ELMOD2, FAM43A, L3MBTL1, SLC25A36, HTATSF1, OR1A2, KIT, PROC, GZMK, KRT27, IFNA6, SLCO1B3-SLCO1B7, CD163, EIF4A2, TPX2, PRAMEF7, CWC27,
ZNF397, TXK, CNGA3, PPARGC1A, TMEM17, OR13G1, OR6C74, CRISP2, CPA4, AKR1C8, CLDN18, PLCB1, IRF1, NYAP2, SOS1, LAMC2, VWA5A, AMY2A, RND3, DNM1L, OR6P1, PRAMEF15, OR5L1, PMEPA1, TIMD4,
INPP1, ERCC4, FRMD7, OR5D13, CEP97, CFAP91, ATAD1, CKAP5, IL36R, AOC3, SMCO1, DOK6, MYEOV, OR8B3, TSC22D2, NELL2, ZNF705G, KCNJ13, F11R, SYTL5, BDH2, ZNF22, KIAA0513, SLC25A21, SORBS3,
LIMS1, M6PR, FDCSP, STPG4, ZFP69, CAPNS2, SLC4A1AP, BTLA, SUPT6H, PCDHB14, AGMO, BUB1, CEBPZOS, ANXA1, MMEL1, EQTN, NLRP2B, PPIAL4C, CLDN24, ARL8B, SACK1B, IFT81, TNFSF13B, BRS3, FAM151B,
PLIN4, DUS4L, MISP3, DPF2, GOLGA7B, PPIAL4A, SLC5A5, SULT2B1, TH, MACF1, FAM168B, AMBP, FUT2, TMEM72, CTXN2, ADGRL2, TCEAL4, RDH12, MPV17L, MRPS17, NEBL, C1QB, ATP6V1G2, IREB2, OR4C16,
ZNF486, H2AC25, OR56A5, NICN1, OR13C5, TMEM191B, NBEA, ANKRD53, DLX1, SLC10A2, GJE1, DRC7, CARHSP1, PSMC2, SMIM10, OR6K6, SCGB2A2, RDH8, NFKB2, FAM110A, DUXA, AGO3, SLN, FABP1, BTG4,
KRT23, CCDC198, COX4I1, PPAN-P2RY11, UGT1A5, PRKCH, FKBPL, KRTAP6-2, CD40LG, NDNF, OR2T12, ZCCHC13, OR10G7, KIAA0586, LINC02762, SLC7A9, PRKAR1A, KIF16B, ANGPTL5, OTUD6B, PTGFR, OR5D16, LRFN3, ZBTB35, PITPNC1,
EXOSC10, MYO16, NPIPB7, OTOA, AP1AR, SGK3, OR1R1, AAR2, C1D, ATP6V1F, KRT12, EGF, TOE1, APOBEC1, TTC23, CA1, OCRL, ECM1, PPP1R9A, EFCAB3, WDR19, NCOA7, ZBTB40, MYH4, ZNF251,
ARL14EPL, MMP2, BCL2A1, NF2, GSDMB, KMO, INVS, OR8K5, ZC3H11B, FANCD2, HLA-DQA2, TINAG, TUSC3, MTUS2, CT47C1, TIMM50, SPINK6, TLR2, GUCY1A1, SPTLC3, FMNL1-AS1, ABCC11, DRC8, SMIM47, BTNL2,
WNT16, SPDL1, KRTAP21-1, CRX, HLA-A, USH2A, BAAT, RESF1, PLGLB2, OR13C2, TEX13D, GZMH, FEM1C, TRAF1, NCAM1, LY6G6F-LY6G6D, SPINT1, SHOC2, KRT26, APBB1IP, VRK1, ARL13A, AKR1B10, IFT122, CIITA,
PGCKA1, RIMS1, ARHGAP11B, CDH9, OR2A2, CNNM1, TRIM51G, ZBED11, FUT5, SLC14A2, RGSL1, RNF128, SLC11A2, UBE2NL, OR10J1, PLSCR5, VPS25, TM4SF1, NLRP8, RGPD1, GFRA1, BICRA, ADAM21, SYNJ2BP, RTCA,
PRPF38A, PTPMT1, PRPS1L1, SCYGR3, SPATA21, USP32, GLRB, TLR1, MORC4, TJAP1, PIAS4, METTL14, SEC24B, FBXO34, FAM47E-STBD1, PJA1, WNK1, CENPO, FFAR2, TMEM272, CP, ZNF878, DNAJC12, METTL21C, SGSM1,
CENPS-CORT, TSR2, NPRL3, ARL17B, HERC5, TM9SF4, CCL18, PCDHGB7, GBA3, TSHB, NLRP7, SUV39H1, GTF2H2C, IFI44L, PCDHA2, UTP14A, CYP4B1, ELMOD3, GOLT1A, TRMO, RAB30, LUM, IFNA5, ENTREP1, TOP2A,
EPS8, OR5M3, IL20, SORBS2, RMDN2, MAB21L2, SLU7, OR6M1, DEFA3, SNX7, SEC13, FMO5, THSD1, MEST, DUSP22, DTX4, OR2T11, HTR2B, FAM153A, CABIN1, SH3BP5, CRISPLD1, ZNF257, RFPL4A, IL12RB2,
INTS6L, ABCE1, TRIM22, IFNE, DEFB131A, ACOT1, ARMCX3, STAM, RPS4Y2, YAE1, GNE, CRYAB, ZNF366, DEFA1B, DEFA1, VAMP7, CCR5, RBM25, CNTNAP4, YJU2, SNRPC, RNF222, SLC22A14, TAFA3, SLC2A11,
FSIP2, RNF169, BZW1, MYZAP, CDH18, SIGLEC16, IL21, MCCC2, HOXC11, ARHGEF11, PDE11A, DOP1A, PRRX2, SPATA31G1, PGM1, CSTA, TAFA1, PMP2, OAS2, TCERG1, OR52A5, TJP2, BAALC, NECTIN3, RFPL4AL1,
PMEL, COPS3, SLC25A23, STAB2, UGT1A7, OR8B12, CRLS1, TMEM106A, OR4D11, DGKB, PAMR1, YAP1, H2BC9, SSU72L3, ADIG, SLC7A13, COX15, SCML4, CHMP2B, USP5, INPP4A, OR13C8, PRP4K, PIAS2, EHD3,
CAPN14, CDPF1, RPA3, COL4A6, COL4A5, KCNJ16, GNG11, UBN2, NEIL3, MOV10, YTHDC2, FANCL, IGIP, STX7, SPATA45, MYH15, ZNF45, MTMR2, SLC18B1, KLRB1, PSMA3, RAB27B, OR6A2, RXFP1, SUCNR1,
DHRS2, RPS21, XAGE2, UNC80, DNAJC10, SLC9A1, NDRG1, PCBP2, DDX27, PSPH, SLC44A5, TLR10, OR9H1, RFPL4B, PCNX4, KLRK1, GPR149, TMED7-TICAM2, CHD8, CHCHD5, EPHX4, CASP5, MROH2B, HTN3, KRTAP3-3,
NAPSA, TOPORS, TUBGCP5, PYHIN1, ZNF770, FTMT, OOSP2, BAZ1A, EBLN1, ZNF547, ADPRH, P4HTM, TTLL3, CHAC1, VSIG2, AKAP1, CSTF1, RSU1, RBP4, TMSB10, BBS12, IFI44, KPNA2, NUSAP1, ZNF718,
ZNF676, AFF1, SYT1, SPATA31D1, OR5AU1, PIGA, ASCL3, DEFB130A, DEFB130B, ATF7IP, CTSV, PPM1B, SLC25A48, BTN3A3, SCPPPQ1, LCOR, GTF2IRD2B, ABT1, DYNLT5, GARIN2, SNX12, WDR55, CER1, MED6, XIRP2,
BCAS4, AREG, AMTN, OR10T2, NDRG4, DISP1, ZSCAN30, SLC16A12, DEFB105A, PREX2, NEUROD4, RALGPS2, H2AC4, CLDN4, GRXCR1, PLPPR2, DGUOK, UBR3, PCDHA11, ATP11C, BPIFC, F2RL2, AP5M1, ATXN1L, PTPN13,
SMPD2, UTS2, RAB2B, P2RX3, TJP1, MGAM2, CYBRD1, TANK, DHDDS, LARP1B, KRTAP4-8, GDPD4, OR2W3, OR13H1, CENPQ, MMUT, ZNF674, PDCD2L, FCRL5, GP2, L3MBTL3, KRTAP21-2, DMAC1, COMMD2, MAPK6,
TTC14, UGT2B11, CNGB3, ASPSCR1, RBM46, IL26, OR10A7, CCDC169-SOHLH2, ZNF577, SH3YL1, FUT8, MRO, IDS, CNN2, OR10J4, ABRAXAS1, KCNS3, PCDHGA4, PMF1-BGLAP, HEPACAM2, ZNF595, ZNF117, ERV3-1, DNAJB13, CEP44,
PAPOLG, ZMPSTE24, GPR15, SSB, MIPEP, COL5A2, CACNA1D, NKAPD1, OR8K3, SERTAD4, AP4S1, RIMBP2, MRLN, TAS2R39, CEP89, CD163L1, ADAMDEC1, ZNF723, LY6S-AS1, SLC4A4, LACC1, DDX60, SLC30A6, JPT1, ATP13A5,
CFAP300, AHR, GPR34, SNRPB2, SLC23A1, ZNF391, JAGN1, PET117, FSD1L, UTP6, MTERF1, RANBP6, P2RY13, PPP1R2C, NEK1, KCTD6, ATP2B4, ZSCAN5C, GCG, IFNW1, PTPRB, TSPAN6, GTF2E1, WNT8A, LRRTM3,
MED28, IFNA2, GFRAL, RHOXF2, RAB36, PTTG2, GPR52, WDR49, GYG2, HECA, DPP10, CCDC179, LRP10, HIVEP1, GP5, GFI1B, OR9G9, OSBP2, FFAR4, PRAMEF1, PRAMEF2, ZNF181, ITGAM, IAH1, CHURC1-FNTB,
CLEC1B, ACLY, KLK14, FAM20B, SULT1B1, SANBR, REG3G, NPIPB3, NPIPB4, HAS3, FPR2, IL31RA, SMG8, ZC3HC1, SCAF1, KRT39, GALNT15, RPS3, CHAF1B, KLHL8, MAN2A2, GTPBP8, PECAM1, TMEM126A, ACTL6A,
SLC3A1, LARS2, GPR45, CATSPERG, CPM, SMCO2, FBXW10B, KRT18, TRIM24, CABLES1, MALRD1, TMOD1, BCAP29, SLC39A12, POU1F1, FAM229B, KRT25, ZNF302, SCGB2B2, H3-3A, CCNDBP1, H2AP, TAFA4, NOTCH2, GSPT2,
RANBP3L, HMGCR, OMG, PCYOX1, CGRRF1, UHMK1, KRTAP2-3, ACVR1B, CR1L, FAM9B, OR6N1, SMR3A, ITGA10, SAP30, DDR1, OR4C46, NPIPB6, SGCD, ZNF189, ZNF30, TSPAN13, CYBB, TLL1, SEPTIN14, XCL2,
RBL2, NAA20, DYNC1I1, MARCHF7, RBM10, TEAD1, RBM28, AMBN, ANKH, TNFRSF19, TDRD3, MGA, PCDHGA2, INO80C, CPNE8, UBE2T, RTP1, PTPRC, DCLRE1A, NHLRC2, NPIPB5, OR51B6, TRIM13, LRRK2, CLDN20,
WDR41, FABP12, RBM14-RBM4, TECTA, TREML1, SEPTIN2, GRIA4, DNAJC8, FIGN, EAPP, HSPA2, LIX1L, OR8K1, KCNH7, GPR87, TBC1D23, PTPRQ, SEPSECS, ARHGAP15, STK17B, ZNF680, PARP4, CPE, HHLA1, CCDC116,
RPL15, EZHIP, CTR9, XRN2, ROBO2, SYNPO2, IL19, C1QTNF3, ELP4, IMMP1L, ZSWIM8, OR2Z1, EVI5, OR9Q2, OR2M5, CALHM4, SASH1, ZDHHC23, CAB39, SH3BGRL2, PDCL3, INIP, TAS2R20, ITGAX, HYLS1,
RRN3, RUNDC3B, OOSP4B, LAMB4, PIWIL3, CGGBP1, FDXACB1, GPR85, MAPKAPK2, GLIPR1, SPDYE8, FLACC1, MFSD11, ATXN3L, NOL11, B4GALT3, SNAPC3, ALDH8A1, RNF10, OR51T1, OR14L1, OR51Q1, DAPL1, PTPRU, ZNF224,
ITIH5, TBR1, PRKG1, SMC5, PFKM, DYNLRB2, TRIM67, IFIT1B, IGSF5, LIMD1, PCDHB3, PRKCB, TRMU, NRAS, SPRR2A, C3AR1, ART4, PBLD, OR11A1, SULT1E1, PPIAP39, DNAJC9, TCAIM, NSUN6, ARL5B,
RNF185, SNAI2, THBS4, KRT222, MUC7, TET1, TYR, ANKUB1, MAGEB3, OR52N5, OR2AG1, SLX4IP, ZNF24, OR2T1, RHOJ, TFB1M, CARD18, EHD2, CATSPERB, ETNK1, OR10K2, PRAMEF5, PRPSAP2, MITD1, MRPL30,
OR4F17, OR5T2, F5, PRMT2, CEP85, NME1, FSCB, UNC13C, PRPF18, MCM3AP, LYZ, IQCF5, UTP4, SEMA6A, ACTN2, ANKRD33, EHHADH, KCNE2, THBS2, MAP3K20, RNF180, INTS8, FAM170A, TRIM61, OR5B12,
MEI4, PARP11, ETS1, VCAM1, SHQ1, PPP4R4, TMEM52B, UBXN8, HGD, CCDC74A, CLEC10A, EXOC3L1, SPRYD3, RFTN2, CD1C, CRLF3, SLC12A5, HLA-G, NEDD9, KRABD2, PIN4, RBM44, PRODH2, NAALADL2, SLC26A3,
NKAPL, PLA2G4E, PGC, DEFB114, PKHD1, ACY1, DNHD1, FAM174B, FBF1, ZFP37, HMGB1, ARSG, CDCA7, ALG14, ZDHHC21, KRTAP6-1, UGT2A2, BAIAP2L2, ZSCAN20, RASSF7, LMNTD2, TMEM101, S100G, G3BP2, CEACAM18,
FAM3C, SLC25A18, CYP1B1, BICDL1, INSYN2B, SERPINA7, GTF2H4, NR1I2, EPCAM, DNAH11, UGT8, OR5B2, PRIMA1, TRAF3IP2, MECR, DORIP1, TM2D1, ZAR1, ZBED6, ZC3H11A, TBPL1, TRIB2, GADD45GIP1, DCAF11, POLR2K,
ASB9, PLGLB1, FAM227B, AGAP4, ATAD2, LINC02610, PRRG2, DIPK1B, USP30, JCHAIN, TASP1, COPS8, MS4A4A, SERPINA2, OR10W1, TIMM9, SIRPA, SLITRK5, CES5A, PAQR9, LYZL4, BCL2L15, ERLN, PLG, LETM2,
TUBD1, HOATZ, ADCY6, TMEM252, KIFAP3, NOX1, PNISR, ZBTB10, VNN2, ANKRD37, PFKP, NLE1, RP1L1, LCT, NUP133, UGT1A4, LRRC30, CACNB3, BIRC5, ZNF713, PRDM7, SF3B2, RSBN1L, A1CF, ATP2A2,
APBB2, DLL1, ZNF107, SMPD1, KLF5, FHL5, EIF2D, U2SURP, CACNA1C, CLIC5, ZNF558, MBD3L1, ACTR3C, PHYHD1, FTSJ1, ACSM4, DHDH, DTWD2, MYT1L, BSPH1, TGFBR2, MRPL15, KRTAP9-3, SLC35A3, CELF5,
CELA2B, TTC23L, RHEX, TPRX1, NDST4, TMEM88, PLS1, CARD8, SPMIP11, GTPBP2, CRYBG1, EFCAB9, RNF17, TTR, UGT3A1, PDE6H, SLCO1A2, SEC14L3, MTR, EFL1, DMAP1, ATF6, SULT1C3, IFNL1, WDR17,
THBS1, OR8A1, POLH, DET1, AGR3, NPM1, FBXO4, OR12D3, RBBP5, CYTIP, FAM8A1, CNDP2, PNLIP, CCDC66, AARSD1, PCM1, EPGN, GRAMD2B, SNAP91, SPRR2D, RUBCN, HAUS4, MT1HL1, SEMA3C, MRPL39,
LRRC61, PMM2, MORC1, FBXL5, RIOK3, ARHGAP8, RCBTB1, PLA1A, CHIA, PARPBP, NUP37, TCEAL1, RTL8C, NOX4, ZFAND3, TCTN2, KRT13, TEX19, ZNF43, SLC26A9, NREP, NMBR, SLC17A4, TLR6, SMLR1,
MANBAL, ZSCAN32, PCDHGC4, TRIM39-RPP21, PTP4A1, HSD17B2, CCDC167, TNFRSF11B, TLN1, CREB3L4, NAGK, FAN1, NUDT1, MRM2, FRK, RAPGEF4, SOAT2, ABI1, EDEM2, GBP2, ITFG1, GPC6, GMEB1, PLCL1, OR2A7,
ZNF85, ACE2, CD300E, ZNF681, CLEC5A, GJA10, NR1H4, DDC, FASLG, ADH6, KCNV1, SATL1, ZNF711, SPESP1, OR4F6, SUCO, EPC1, GPR6, EFCAB5, TMEM31, JAK2, TAS2R7, ZNF177, COG6, PCED1B,
REG4, LOC101928965, UFM1, LGI1, THUMPD1, OR8D1, UGT2B7, NIPAL4, NAA40, IMPG2, ZCCHC3, PSMA6, OR10H3, AGFG2, SNRNP35, MYOCOS, KLRC3, DSPP, SENP5, OR5H15, CLCA1, FOLR2, PWWP3B, AADAC, PSMB2,
INSIG2, COL10A1, OR2J3, ANP32E, CPHXL, LMCD1, MRPL33, MKRN2OS, SEL1L, RNGTT, POLD2, EXTL3, HAO2, ZSCAN25, CASP12, BSPRY, SEC24D, OR9I1, PRRC2C, STK11IP, CCR6, RPE65, PLCL2, ZNF705A, FNTA,
YLPM1, EEF1B2, NDUFS1, ST6GALNAC3, KCTD5, BHMT2, MMP8, HLA-DRB1, PI3, SHLD2, OR2J2, AS3MT, AMN, ELAVL2, OR6C65, A2M, CCT6A, PLSCR4, VIT, CDC6, MAPK15, PPP1R3A, GLT6D1, ATAT1, ANKRD54,
EIF3L, ZNF280A, KITLG, FANCC, DTD2, EFCAB11, CXCL8, SCGB2A1, STK16, GLB1L, JAM3, CFAP126, NPIPB11, CHST7, SRC, OSTC, SDR16C5, NAMPT, CNOT8, SLC28A3, SSTR1, DNTT, NTNG2, UFL1, OR9A4,
FDX2, FBXL15, PIP4P2, ASCC1, NPVF, TUBG2, HS6ST3, WIPF2, THRSP, PABPC3, FAM216B, KHDC3L, LCN9, PLXDC2, BLID, STAP1, GMCL1, OR5BS1, GUSB, VCPKMT, FAM90A10, FAM90A19, PER2, KCTD15, BNIP1,
KDM1B, TPMT, ZC3H15, OR2T4, AGGF1, RNFT1, RHAG, INTS7, DTL, RETSAT, TMT1A, CHLSN, ZNF726, POU2AF2, SLC4A9, ADAMTS13, DSG1, OR5M10, RPL11, PABIR3, NOP53, KCNA2, KIF2C, ADAMTS9, DEFB131B,
STK4, ALG10B, PRMT9, HESX1, CLDN25, OR4C13, RNASE7, ZFX, DNAJB6, OR52E5, PPP3CC, SLC25A43, PELI2, KRT40, NSUN3, PSKH2, ARFIP1, MS4A13, PURA, WIF1, MYL2, TAAR1, GIPC3, TDRD7, JADE1,
TMPRSS4, CNTNAP5, FSHR, GULP1, SOX6, EHD4, GATA4, MYADM, SPRR2E, MAP3K13, NOX5, OR1C1, BDH1, CD101, RIC3, RNASE3, RITA1, HTR6, HTR3B, ZDHHC22, MAGIX, ABCG1, WASF3, KDM3A, ZNF587,
ZRSR2, ITGA4, ZFP30, NPRL2, LZIC, NMNAT1, TRIM42, ASB4, SGIP1, TP53I13, RAD23B, ZP4, DEUP1, HOXC6, OR1Q1, SPANXN4, CAPN7, MAGEA8, CDC14A, IGF1, SLC9C2, STT3A, MYEF2, SLC9C1
